Relations of Homo sapiens NAA38 in MSigDB transcription factor motif sets, through Pathway Commons

NAA38 has its expression controlled by FOXO4; GATA3; ITGAL; LMO2; MAZ; NFE2L1; NR1H4; SOX9.